Organism: Homo sapiens
Source: Harmonizome dataset DISEASES Text-mining Gene-Disease Association Evidence Scores 2025
Set type: disease
Association: gene-disease associations from automated text-mining of biomedical literature
Measurement: association by text-mining

Genes (108):
HFE, HAMP, APOE, APP, HJV, TFR2, UROD, SLC40A1, TFRC, GPT, PSEN1, MAPT, SLC11A2, CYBRD1, HBE1, ERFE, PSEN2, SLC39A14, ACO1, NEFL, CP, TARDBP, TMPRSS6, TTR, SNCA,
ALB, FTH1, HEPH, FXN, NOTCH3, COL4A1, IREB2, ITM2B, INS, BCHE, SERPINA1, F2, HMOX1, CRP, CD68, EPO, ALAS2, NRGN, AFP, PRNP, IGF1, HP, CHI3L1, LRP1, BACE1,
ACHE, IL6, TNF, GFAP, PLAT, RPE65, F3, FUS, HBB, GPT2, BMP6, ABCB7, TREM2, SORL1, CACNA1A, FTL, SMIM12, MB, POLG, CDIPT, ATXN7, BPNT1, ACE, DNTTIP2, MMEL1,
TRIM47, IL1B, MRPL38, COL4A2, MMP9, ATP7B, CDAN1, SERPINA3, DGUOK, GDF15, SLC39A8, GPX4, HPX, TREML2, ZCCHC14, TRIM65, CST3, ISCU, ITK, RHO, LIX1, ABCA7, WBP2, SLC25A38, NPPB,
HTRA1, CLU, ANO10, MYORG, MME, FECH, CPOX, PLEKHG1

Gene set: Siderosis
